Organism: Homo sapiens
Source: Enrichr library Rare Diseases AutoRIF ARCHS4 Predictions
Set type: genes associated with a disease
Resource: https://amp.pharm.mssm.edu/geneshot/

Genes (200):
FGA, APOC4-APOC2, APOF, SARDH, RGN, SERPINA1, FGG, MBNL3, MATN3, SERPINC1, SELENOP, CYP27A1, PLG, RELN, TMT1A, F11, PRODH2, HNF4A, TGOLN2, TMPRSS6, TP53INP2, PLD1, C8A, FTCD, TF,
PCSK6, GLUD1, ACSS3, ITIH3, COL27A1, ALDH2, F2, APOB, CYP4F3, F5, SNTB1, SERPINA5, ANGPTL3, HPR, ENTPD5, APOA2, ANG, ABCB11, AFM, HYAL1, AHSG, ARG1, C8B, POR, CPB2,
ABCB4, MAT1A, ITIH1, H6PD, HPD, HPX, UGT1A1, RP11-404G16.2, KNG1, SLC2A2, PROS1, TM4SF5, SMLR1, GJB1, G6PC1, MTND4P20, AOX1, VTN, PIGZ, UGT2B10, PAH, BHMT2, HNMT, F7, MST1P2,
FGB, CFI, ALDH1L1, ITIH4, KLB, SDS, A1CF, C9, APOC2, PEG3, CRYAA, SERPINF2, APOC3, SEC16B, CFHR1, SLC23A2, MAN1A1, ABCG5, EPHX1, SERPINF1, C2orf72, MBL2, BAAT, CPN2, ARHGEF10L,
SLC22A1, SERPINA11, FGL1, RP11-903H12.5, ABCG8, ALB, HGD, HP, C4B, APOM, GLYCTK, SLCO2B1, ACSL4, ALDH4A1, RPS6KA3, ABCC6, TFR2, ACOX2, SERPINA10, NR0B2, SLC13A5, BPIFB2, AMBP, F13B, SLC38A3,
ADH4, LRG1, C4BPB, AGXT, PROX1, ADH6, UGT2B4, AGT, FMO5, UGT2B7, MLXIPL, DUSP9, GK, ITIH2, SAA4, RBP4, INHBC, ACSM2A, CFH, SERPIND1, AGFG2, C6, HGFAC, UGT2B27P, ACSM5,
C4B_2, SLCO1B1, DPYS, CYP2C8, CFB, GPC3, CP, HPN, C4BPA, CYP2C9, ASGR2, CFHR5, CFHR4, HLF, DHRS2, IGFBP1, C1RL, C4A, CFHR2, C2, APOH, ACADSB, ABCC2, GCKR, ASGR1,
CFHR3, SERPINA7, SERPINA3, FABP1, ACAA1, APOC1, NR1H4, A2M, ATRN, EHHADH, ORM2, TDO2, SERPINA4, ACOX1, AKR1C4, RP5-966M1.6, SEMA4G, APOA5, MST1, PIPOX, ACSM2B, PROC, ORM1, F9, SLC5A9

Gene set: Adie syndrome
